Organism: Homo sapiens
Source: GeneSigDB
Tissue: Lung
Study organism: Human
Platform: Affymetrix human genome U133 (HG-U133A and HG-133B)
Source paper: PMID 16449190, Table11

Genes (26):
- SFRP1 (secreted frizzled related protein 1)
- PHLDA2 (pleckstrin homology like domain family A member 2)
- BAG2 (BAG cochaperone 2)
- SNCA (synuclein alpha)
- PRKCZ (protein kinase C zeta)
- PSEN1 (presenilin 1)
- HTATIP2 (HIV-1 Tat interactive protein 2)
- MAPK14 (mitogen-activated protein kinase 14)
- DUSP6 (dual specificity phosphatase 6)
- MCL1 (MCL1 apoptosis regulator, BCL2 family member)
- TIA1 (TIA1 cytotoxic granule associated RNA binding protein)
- IKBKG (inhibitor of nuclear factor kappa B kinase regulatory subunit gamma)
- BNIP1 (BCL2 interacting protein 1)
- HRK (harakiri, BCL2 interacting protein)
- PROK2 (prokineticin 2)
- RUNX3 (RUNX family transcription factor 3)
- AKT1 (AKT serine/threonine kinase 1)
- BCAP31 (B cell receptor associated protein 31)
- IRAK1 (interleukin 1 receptor associated kinase 1)
- FLI1 (Fli-1 proto-oncogene, ETS transcription factor)
- MRPS30 (mitochondrial ribosomal protein S30)
- MYC (MYC proto-oncogene, bHLH transcription factor)
- MYB (MYB proto-oncogene, transcription factor)
- PTPN6 (protein tyrosine phosphatase non-receptor type 6)
- BAX (BCL2 associated X, apoptosis regulator)
- PLAGL1 (PLAG1 like zinc finger 1)

Signature: Lung_Bridges06_34genes
Table 1. Transcriptional profiling reveals differential expression of genes associated with apoptosis in SP-C?exon4 cells
